Transcription factor: MYRF (myelin regulatory factor)
Species: Homo sapiens
Database: ChEA3 tissue library, retina
Content: genes co-expressed with the factor in samples of this tissue

Co-expressed genes (300):
TMEM151A, PRDM16, NHERF1, SPNS2, GSX2, LGALS3BP, DAAM2, LIPE, PDPN, IL17RE, TPRN, MFRP, ABCA2, CLDN19, SERPINF2, CYP27A1, SLC45A2, SFRP5, TMEM98, CBX3P7, SOSTDC1, DVL3, TMEM255A, MITF, SHISA5,
DUSP4, SLC2A1, TYR, CRISPLD1, SLC7A8, CA9, PLTP, ABR, GPR143, ST3GAL4, CDK18, MAN2A1, SLC4A2, CARNS1, COL8A2, SLC5A6, LHFPL6, ERF, VGLL4, PTK2B, LRRN2, SPNS3, PPFIBP2, RP11-3K24.1, BAIAP2,
CD276, TMEM164, SCARB1, BMF, PIP5K1C, PLD5, FCGRT, STIM1, CLIC6, ACY1, ITPKB, PAK4, PLEKHG6, NAGLU, ARHGEF3, PSKH1, CDO1, DIPK1A, RPRM, PMEL, TMEM139, VPS18, TNFRSF14, ABHD4, NANOS1,
TSPAN10, H6PD, AKT2, PLCD1, TRIM47, GULP1, ACOX2, ITGB4, TMEM109, PYGM, PRMT6, TRPC4, SLC2A12, SLC19A1, PLXNB3, IL17RD, CRB3, EPB41L4B, BTC, TM7SF2, HAND2, CDKN1C, RFTN1, RENBP, SLC35D3,
DHRS3, FLRT3, CDH3, ATP13A1, UNC13D, ABHD14B, TTLL4, SLC13A3, DHCR7, PRSS33, SOX10, OR51E2, DPP7, BMP6, DENND1C, CYTL1, KCNQ4, NPC2, TPD52L1, ADAMTSL4, SLC4A4, SNRPGP3, TMEM86A, REEP5, ZBED3,
RNF128, TEX2, ASAP3, SDC2, SLC29A4, ZNF511-PRAP1, DOK7, CERS1, KLK11, TMEM205, HACL2, AC007325.2, SSH3, PGR, BMP7, ALDH3B1, HSD17B2, PLXND1, GSTK1, LRRC1, PIGS, INPP5K, ALG12, SIRT2, SLC24A5,
FGFRL1, SYTL3, TOM1, PI4K2A, FAM174B, FAM234A, GLMP, MMP15, ABCB9, TMEM125, CSF1R, BAIAP2L2, PITPNA, IFTAP, HACD1, CIC, ZMYND15, TMEM191A, LRCOL1, SPG21, TMEM51, GDF1, RAB38, SPNS1, SEMA4A,
TSKU, LINC03040, IDH2, TSPAN15, SERPINF1, TMEM64, TMEM191B, GSTP1, PAK6, BACE2, KATNA1, ENPP2, CYB5R2, EMILIN3, NOG, ASPG, MOCS1, GBGT1, TMEM179B, AC005682.6, DNAJC4, TMEM88, TMEM147, HIGD2A, PBX3,
XXBAC-BPG181B23.6, GAS2L1P1, APLP1, CLCN2, SLC30A10, LCN12, TXNDC11, TMEM235, OCA2, ALDH4A1, PIK3R2, PRR5, CLIC3, CPVL, COLEC12, RHOBTB2, FZD8, ATRAID, SMIM1, KLHDC8B, LDHAL6EP, LMF1, NFIX, PLXNB2, PTGDS,
SERPINE3, MAN1C1, ECHDC3, ZDHHC1, RGS14, ASB12, MTSS2, SLC26A7, CPZ, CNPY3, ALDH9A1, CST3, PRKCQ, SNTA1, FAM178B, AC093787.1, ZSWIM5P2, NECTIN2, CD79B, FOLR1, G6PC3, KLHL21, GCA, IGFALS, MEIS3P2,
SLC16A14, TUBB4A, RDH5, ENTPD8, STRIP2, FEZ2, TMEM117, PEX11G, NUCB1, NYX, C17orf107, HS1BP3, TUBA8, EEIG1, TBC1D14, CHID1, AGA, ARAF, NLRX1, PLXNB1, MFAP3L, DSC1, MYBPH, ERMN, RTKN,
HEXA, DHRSX, S1PR5, ANGPTL2, PPARGC1A, HLA-U, PTH, RPL37P15, SGK1, TCEA1P3, STX8P1, TMEM35B, NEU1, SYT17, BSG, ABCD1, WDR81, PHETA2, SULF1, SLC7A4, GPAA1, CYB5D2, CHADL, SSNA1, SYNGR2
